CTD Gene-Chemical Interactions
Organism: Homo sapiens
Source: Harmonizome
Chemical-gene interactions curated from literature

ANXA5, CASP3, LGALS1, NFE2L2 (monocrotaline pyrrole)
KCNQ2, KCNQ4 (ezogabine)
BRAF (PLX4032)
IL1B, NR1I3 (phenobarbital quinidine)
MGAM (Starch; The most important reserve polysaccharide found in plants. It is a glucan consisting of amylose and amylopectin. (Chemical Entities of Biological Interest Ontology, CHEBI_28017))
KCNN4 (Charybdotoxin)
AKR1C1, AKR1C2, AKR1C3 (cyclopentanone; A cyclic ketone that consists of cyclopentane bearing a single oxo substituent. (Chemical Entities of Biological Interest Ontology, CHEBI_16486))
ACE, CXCL8, IL5, IL6, POMC (Crack Cocaine)
CRP, NR1I2 (bromperidol)
SLC22A2, SLC22A3 (SK&F 550)
CXCL8, ICAM1, MAPK14, NFE2L2 (1-iodo-2,4-dinitrobenzene; Iodobenzene substituted at C-2 and -4 with nitro groups. (Chemical Entities of Biological Interest Ontology, CHEBI_59000))
EGFR (64Cu-DOTA-cetuximab)
CYP1A1, CYP1A2, CYP2E1 (1,2-dichloroethylene)
HMGB1, HMOX1, NQO1, TNF, UGT1A1 (angelicae sinensis extract)
ABCB11, CYP1A2, CYP3A4, ICAM1, PTGS2 (etoricoxib)
LIPE, NR1H2, NR1H3, STAR (CAY 10499)
APP, GSTA4 (phosphatidylcholine hydroperoxide)
GCG, GHRL, NTS, PYY (dexloxiglumide)
ADIPOQ, GCH1, NOS3, SCT (sapropterin)
SLC18A1, SLC18A2 (Tetrabenazine)
KEAP1, NFE2L2, NR3C1 (dexamethasone 21-methanesulfonate)
TBXA2R (ONO 3708)
NUDT10 (diguanosine tetraphosphate)
CYP3A4, NAT2, NR1I2 (Sulfamethazine)
SERPINB1 (5-(N,N-hexamethylene)amiloride; A member of the class of pyrazines that is amiloride in which the two amino hydrogens at position N-5 are replaced by a hexamethylene moiety, resulting in the formation of an azepane ring. (Chemical Entities of Biological Interest Ontology, CHEBI_76400))
MGST1 (1-hydroxy-2-oxo-3-(3-aminopropyl)-3-isopropyl-1-triazene)
GH1, SLC16A1 (Sodium Oxybate)
BCL2L1, CASP3, CASP9 (Pyrrolizidine Alkaloids; An alkaloid based on the structure of pyrrolizidine. (Chemical Entities of Biological Interest Ontology, CHEBI_64948))
HMOX1, NFE2L2, NFKBIA, RELA, SLC2A2 (chromium histidinate)
AHR, ESR1 (4-hydroxy-equilenin)
